Organism: Homo sapiens
Source: ChEA3 tissue library, upper GI
Content: genes co-expressed with the factor in samples of this tissue

Co-expressed genes (300):
FST, CDH11, TCF21, SNAI2, HOXB6, RPL13A, COL14A1, RPS27, PCDH18, RPS29, RPS16, PCDH7, COL16A1, MDK, RPS19, PTN, RPL24, GPC3, TMEM176B, IRF1, MFAP4, DNAJB4, MAPK7, RPL30, BARX1,
EFEMP2, HOXA6, RPL31, RPL27A, RPL37A, GPX8, RPS12, RPL9P8, WDR41, FRZB, RPL15, ELN, RPS28, UBE2E3, EMP3, GPC6, FOXF1, ZEB2, HNRNPA1, RPS20, RPS15A, RPL7, COL5A1, TMEM119, LTBP4,
GLI2, TCEAL9, CPXM1, MARCKS, RPS25, SHISA3, FBLN1, BEX3, PRICKLE1, LSM3, LAPTM4A, PMP22, FZD2, RPS13, FBXL7, LUM, RARRES2, RPS23, OLFML3, PABPC4L, RPL39, RPL35A, CCDC68, TWSG1, MBD5,
PCOLCE, ZFP37, PCDHGA1, RPL22, RPS27A, DNAJC1, RP11-92K2.2, SLITRK6, HOXB7, NAP1L1, RPL34P31, RPL21P3, CRISPLD1, LAYN, QPRT, GUCY1B1, TMA16, PXK, VCAM1, RPL10, CNTN5, NLGN1, HMGN1, CENATAC, NR2F2,
PLK5, MAN1C1, RPL18, RTL8C, BMP4, DACH2, RPL11, TMEM98, NKAIN4, SNRPE, ZNF90, PEG10, SERPINE2, SAMD11, FSTL1, UTP11, RPL41, LDB2, MAGED2, COXFA4, GULP1, CHCHD5, NCKAP5, PTCD1, CHD6,
RPL36, FKBP7, RPL34, RPLP2, ARSK, RP11-486A14.1, MEST, GASK1B, CTRC, PRDM6, CLEC11A, RFTN2, PRR5, HNRNPDL, RPL3P4, CCN1, P3H4, PDE8B, EIF3F, DISC1, PJA1, MEA1, DLK1, LRRC17, SLITRK5,
AMZ2P1, COMMD6, LMO4, MTRNR2L12, RCBTB2, ZNF225, PCDHGC3, TMSB15A, ABI3BP, GSTM5, TRMT112, RP11-51O6.1, GLI3, SRSF7, OST4, TIAM2, SLC47A1, RPL32, SYF2, AMPH, CAPN6, ATP5MG, ADAMTS2, IGDCC4, AC012454.4,
FAM149A, HEMK2, COIL, RP11-382D8.5, MTF2, RPL36A, ZFAND2A, DCN, SGCE, DIAPH3, COL23A1, SIPA1L2, ABCG2, MCMDC2, TCF7L1, COL11A1, RCOR3, SRRM1, RPL10A, FUZ, CDK17, FBN3, TREH, RP11-832N8.1, NSUN6,
YY2, TSHZ3, COL9A1, MMP23B, SSR2, TPRKB, DNAJC15, C11orf96, ARL4D, MFF, AGBL5, SNRPF, ZNF781, SEPTIN11, RBP1, RP11-452N17.1, RP11-408P14.1, NACA4P, A1CF, CNTN4, MEX3B, EYA4, ADAMTS14, GOPC, UQCRHL,
SMARCE1, CLK4, TLE1, RAD1, RPS9, BMI1, RPL19, KCNT2, FNBP4, NUDT17, NSL1, CYGB, PLEKHH2, SEMA3D, CYTL1, NME4, FAU, PLAG1, PXDN, EFS, PTGER1, PCLAF, UPF3A, L1TD1, RHOBTB3,
RPS24, RP11-20O24.1, MRPS31, ISLR, DBF4, CCDC152, NFIB, NDUFS4, SKA2, NR1I3, HOXA3, TXNL1, RP11-50D9.1, CCNB1IP1, PTX3, SUMO2, PMF1, ZC2HC1A, FZD8, SLC13A4, MOV10L1, TSPAN12, RPP30, AC012314.1, AC012314.2,
AC012314.3, AC012314.4, AC012314.5, AC012314.6, RP11-234A1.1, CCDC59, CDADC1, RP11-100N21.1, PEX2, ATG10, RPL31P35, H4C11, PSMD9, CTF1, RSPO2, TYMS, LRRN1, ZNF404, RP11-673C5.1, C1QTNF3, RP11-592N21.1, HSP90AA5P, NBEAP1, AC009967.3, LANCL2

Transcription factor: NR2F1 (nuclear receptor subfamily 2 group F member 1)
